Transcription factor: Erg (ETS transcription factor) (part 1 of 4)
Species: Mus musculus
Database: TFLink, small- and large-scale evidence

Targets (13090):
1110004F10Rik, 1500011B03Rik, 1600014C23Rik, 1700001O22Rik, 1700010I14Rik, 1700020L13Rik, 1700056E22Rik, 1700064H15Rik, 1700069L16Rik, 1810010H24Rik, 1810024B03Rik, 1810049J17Rik, 1810062G17Rik, 2010109A12Rik, 2010315B03Rik, 2200002D01Rik, 2210016L21Rik, 2310009B15Rik, 2310022A10Rik, 2310033P09Rik, 2310034G01Rik, 2310057M21Rik, 2310061I04Rik, 2410002F23Rik, 2510039O18Rik,
2610008E11Rik, 2610021A01Rik, 2610318N02Rik, 2700049A03Rik, 2810021J22Rik, 2810408A11Rik, 3110001I22Rik, 3110070M22Rik, 3300002I08Rik, 4833439L19Rik, 4921504E06Rik, 4930404H24Rik, 4930408O17Rik, 4930444P10Rik, 4930469K13Rik, 4930503L19Rik, 4930519P11Rik, 4930522L14Rik, 4930523C07Rik, 4930524J08Rik, 4930535I16Rik, 4930553M12Rik, 4930558K02Rik, 4931422A03Rik, 4933406P04Rik,
4933408J17Rik, 4933424G06Rik, 4933427D14Rik, 4933430I17Rik, 5330417H12Rik, 6030452D12Rik, 6330409D20Rik, 6430548M08Rik, 6430550D23Rik, 6820408C15Rik, 9130008F23Rik, 9130213A22Rik, 9130230L23Rik, 9230109A22Rik, 9430015G10Rik, 9530002B09Rik, 9530068E07Rik, A130057D12Rik, A2ml1, A330017A19Rik, A430033K04Rik, A4galt, A530016L24Rik, A530084C06Rik, A630001G21Rik,
A630023A22Rik, A730015C16Rik, A730061H03Rik, A830005F24Rik, A930002H24Rik, A930003A15Rik, A930004D18Rik, A930009A15Rik, A930033H14Rik, AA474408, AA986860, Aaas, Aacs, Aagab, Aak1, Aamdc, Aamp, Aar2, Aars1, Aars2, Aarsd1, Aasdh, Aasdhppt, Aass, Aatf,
Aatk, AB124611, Abat, Abca1, Abca13, Abca17, Abca2, Abca3, Abca4, Abca5, Abca7, Abca8b, Abcb11, Abcb1b, Abcb4, Abcb5, Abcb6, Abcb7, Abcb8, Abcb9, Abcc1, Abcc10, Abcc3, Abcc4, Abcc5,
Abcc6, Abcd1, Abcd2, Abcd3, Abcd4, Abce1, Abcf1, Abcf2, Abcf3, Abcg1, Abcg2, Abcg3, Abcg5, Abcg8, Abhd10, Abhd11, Abhd12, Abhd13, Abhd14a, Abhd14b, Abhd15, Abhd16a, Abhd17a, Abhd17b, Abhd17c,
Abhd18, Abhd2, Abhd3, Abhd4, Abhd5, Abhd6, Abhd8, Abi1, Abi2, Abi3, Abitram, Abl1, Abl2, Ablim1, Ablim2, Ablim3, Abo, Abr, Abracl, Abraxas1, Abraxas2, Abt1, Abtb1, Abtb3, Acaa1a,
Acaa2, Acaca, Acacb, Acad10, Acad11, Acad12, Acad8, Acad9, Acadl, Acadm, Acads, Acadsb, Acap1, Acap2, Acap3, Acat1, Acat2, Acbd3, Acbd4, Acbd5, Acbd6, Accs, Acd, Ace, Acer2,
Acer3, Ache, Acin1, Ackr1, Ackr3, Ackr5, Acly, Acmsd, Aco1, Aco2, Acot1, Acot11, Acot13, Acot2, Acot4, Acot5, Acot7, Acot8, Acot9, Acox1, Acox2, Acox3, Acp1, Acp2, Acp3,
Acp5, Acp6, Acrbp, Acsbg1, Acsf2, Acsf3, Acsl1, Acsl3, Acsl4, Acsl6, Acsm3, Acss1, Acss2, Actb, Actg1, Actg2, Actl6a, Actl6b, Actn1, Actn2, Actn3, Actn4, Actr10, Actr1a, Actr1b,
Actr2, Actr3, Actr3b, Actr6, Actr8, Acvr1, Acvr1b, Acvr1c, Acvr2a, Acvr2b, Acvrl1, Acy1, Acy3, Acyp1, Ada, Adam10, Adam11, Adam12, Adam15, Adam17, Adam28, Adam3, Adam33, Adam8, Adam9,
Adamts1, Adamts10, Adamts12, Adamts17, Adamts2, Adamts20, Adamts3, Adamts4, Adamts5, Adamts6, Adamts9, Adamtsl1, Adamtsl2, Adamtsl3, Adamtsl4, Adamtsl5, Adap1, Adar, Adarb1, Adarb2, Adat1, Adat3, Adck1, Adck2, Adck5,
Adcy3, Adcy4, Adcy6, Adcy7, Adcy9, Add1, Add3, Adgb, Adgra2, Adgra3, Adgrb3, Adgre5, Adgrf1, Adgrf5, Adgrg1, Adgrg3, Adgrg5, Adgrg6, Adgrg7, Adgrl1, Adgrl2, Adgrl3, Adgrl4, Adgrv1, Adh1,
Adh5, Adh6a, Adh6b, Adi1, Adig, Adipor1, Adipor2, Adk, Adnp, Adnp2, Ado, Adora2a, Adora2b, Adora3, Adpgk, Adprh, Adprm, Adprs, Adra2b, Adrb2, Adrm1, Adsl, Adss1, Adss2, Aebp1,
Aebp2, Aen, Afap1, Afap1l1, Afap1l2, Afdn, Aff1, Aff2, Aff4, Afg1l, Afg2a, Afg3l1, Afg3l2, Afmid, Aftph, Aga, Agap1, Agap3, Agbl2, Agbl3, Agbl5, Agfg1, Agfg2, Aggf1, Agk,
Agl, Agmo, Ago1, Ago2, Ago3, Ago4, Agpat1, Agpat2, Agpat3, Agpat4, Agpat5, Agps, Agr2, Agrn, Agrp, Agtpbp1, Agtrap, Ahctf1, Ahcy, Ahcyl1, Ahcyl2, Ahdc1, Ahi1, Ahnak, Ahrr,
Ahsa1, Ahsa2, Ahsg, AI987944, Aida, Aif1l, Aifm1, Aifm2, Aig1, Aim2, Aimp1, Aimp2, Aip, Aire, Airim, Ajm1, Ajuba, Ak1, Ak2, Ak3, Ak4, Ak5, Ak6, Ak8, Ak9,
Akain1, Akap10, Akap11, Akap13, Akap17b, Akap4, Akap5, Akap7, Akap8, Akap8l, Akap9, Akip1, Akirin1, Akirin2, Akna, Aknad1, Akr1a1, Akr1b1, Akr1b10, Akr1b7, Akr1c12, Akr1c13, Akr1c18, Akr1c19, Akr1e1,
Akr7a5, Akt1, Akt1s1, Akt2, Akt3, Aktip, Alad, Alas1, Alcam, Aldh16a1, Aldh18a1, Aldh1a2, Aldh1a3, Aldh1b1, Aldh1l1, Aldh2, Aldh3a1, Aldh3a2, Aldh3b1, Aldh3b2, Aldh4a1, Aldh5a1, Aldh6a1, Aldh7a1, Aldh8a1,
Aldh9a1, Aldoa, Aldoc, Alg1, Alg10, Alg11, Alg12, Alg13, Alg14, Alg2, Alg3, Alg5, Alg6, Alg8, Alg9, Alkbh1, Alkbh2, Alkbh3, Alkbh4, Alkbh5, Alkbh6, Alkbh7, Alkbh8, Alms1, Alox5,
Alox5ap, Alox8, Aloxe3, Alpl, Als2, Als2cl, Alyref, Alyref2, Amacr, Ambra1, Amd1, Amdhd1, Amdhd2, Amer1, Amer3, Amfr, Amigo1, Amigo2, Amigo3, Ammecr1, Ammecr1l, Amot, Amotl1, Amotl2, Ampd2,
Ampd3, Amph, Amt, Amz1, Amz2, Anapc1, Anapc10, Anapc11, Anapc13, Anapc15, Anapc16, Anapc2, Anapc4, Anapc5, Anapc7, Ang, Ang2, Angel1, Angel2, Angpt1, Angptl3, Angptl4, Angptl8, Ank, Ank1,
Ank2, Ank3, Ankdd1b, Ankef1, Ankfy1, Ankhd1, Ankib1, Ankle1, Ankle2, Ankmy2, Ankra2, Ankrd10, Ankrd12, Ankrd13a, Ankrd13b, Ankrd13c, Ankrd13d, Ankrd16, Ankrd17, Ankrd2, Ankrd22, Ankrd24, Ankrd26, Ankrd27, Ankrd28,
Ankrd34b, Ankrd35, Ankrd37, Ankrd40, Ankrd42, Ankrd44, Ankrd46, Ankrd50, Ankrd52, Ankrd54, Ankrd55, Ankrd6, Ankrd60, Ankrd9, Anks1, Anks1b, Anks3, Ankzf1, Anln, Ano1, Ano10, Ano4, Ano6, Ano7, Ano8,
Ano9, Anp32a, Anp32b, Anp32e, Anpep, Antkmt, Antxr2, Anxa1, Anxa11, Anxa2, Anxa3, Anxa4, Anxa5, Anxa6, Anxa9, Aoah, Aoc1, Aopep, Aox1, Ap1ar, Ap1b1, Ap1g1, Ap1g2, Ap1m1, Ap1m2,
Ap1s1, Ap1s2, Ap1s3, Ap2a1, Ap2a2, Ap2b1, Ap2m1, Ap2s1, Ap3b1, Ap3d1, Ap3m1, Ap3m2, Ap3s1, Ap3s2, Ap4b1, Ap4e1, Ap4m1, Ap4s1, Ap5b1, Ap5m1, Ap5s1, Ap5z1, Apaf1, Apba1, Apba3,
Apbb1, Apbb1ip, Apbb2, Apbb3, Apc, Apcdd1, Apeh, Apex1, Apex2, Aph1a, Aph1b, Aph1c, Api5, Aplf, Apln, Aplnr, Aplp1, Aplp2, Apmap, Apobec1, Apobec3, Apobr, Apoc2, Apod, Apoh,
Apol7e, Apold1, Apoo, Apool, App, Appbp2, Appl1, Appl2, Aprt, Aptx, Aqp11, Aqp3, Aqp8, Aqp9, Aqr, Araf, Arap1, Arap2, Arap3, Arb2a, Arc, Arcn1, Areg, Arel1, Arf1,
Arf2, Arf3, Arf4, Arf5, Arf6, Arfgap1, Arfgap2, Arfgap3, Arfgef1, Arfgef2, Arfgef3, Arfip1, Arfip2, Arfrp1, Arg1, Arg2, Arglu1, Arhgap1, Arhgap10, Arhgap11a, Arhgap12, Arhgap15, Arhgap17, Arhgap18, Arhgap19,
Arhgap20, Arhgap21, Arhgap22, Arhgap23, Arhgap24, Arhgap25, Arhgap26, Arhgap27, Arhgap28, Arhgap29, Arhgap30, Arhgap31, Arhgap32, Arhgap33, Arhgap35, Arhgap39, Arhgap4, Arhgap45, Arhgap6, Arhgap9, Arhgdia, Arhgdib, Arhgdig, Arhgef1, Arhgef10,
Arhgef10l, Arhgef11, Arhgef12, Arhgef16, Arhgef17, Arhgef18, Arhgef19, Arhgef2, Arhgef25, Arhgef26, Arhgef28, Arhgef3, Arhgef37, Arhgef38, Arhgef39, Arhgef4, Arhgef40, Arhgef5, Arhgef6, Arhgef7, Arid1a, Arid1b, Arid2, Arid3a, Arid3b,
Arid3c, Arid4a, Arid4b, Arid5a, Arid5b, Arih1, Arih2, Ark2c, Ark2n, Arl1, Arl10, Arl11, Arl13b, Arl14ep, Arl15, Arl16, Arl2, Arl2bp, Arl3, Arl4a, Arl4c, Arl4d, Arl5a, Arl5b, Arl6,
Arl6ip1, Arl6ip4, Arl6ip5, Arl6ip6, Arl8a, Arl8b, Armc1, Armc10, Armc2, Armc5, Armc6, Armc7, Armc8, Armc9, Armcx4, Armcx5, Armh1, Armh3, Arnt, Arpc1a, Arpc1b, Arpc2, Arpc3, Arpc4, Arpc5,
Arpc5l, Arpin, Arpp19, Arpp21, Arrb1, Arrb2, Arrdc1, Arrdc2, Arrdc3, Arrdc4, Arsa, Arsb, Arsg, Arsk, Art3, Art4, Art5, Artn, Arv1, Arx, Asah1, Asap1, Asap2, Asap3, Asb1,
Asb10, Asb11, Asb13, Asb15, Asb2, Asb3, Asb4, Asb6, Asb7, Asb8, Ascc1, Ascc2, Ascc3, Ascl4, Asf1a, Asf1b, Asgr2, Ash1l, Ash2l, Asic3, Asic4, Asl, Asns, Asnsd1, Aspa,
Asph, Asphd1, Asphd2, Aspm, Aspscr1, Asrgl1, Ass1, Aste1, Astl, Asxl1, Asxl2, Asxl3, Atad1, Atad2, Atad2b, Atad3a, Atad5, Atat1, Ate1, Atf1, Atf2, Atf3, Atf4, Atf5, Atf6,
Atf6b, Atf7, Atf7ip, Atg10, Atg101, Atg12, Atg13, Atg14, Atg16l1, Atg16l2, Atg2a, Atg2b, Atg3, Atg4a, Atg4b, Atg4c, Atg4d, Atg5, Atg7, Atg9a, Atg9b, Atic, Atl1, Atl2, Atl3,
Atm, Atmin, Atn1, Atoh8, Atosa, Atosb, Atox1, Atp10a, Atp10b, Atp10d, Atp11a, Atp11b, Atp11c, Atp13a1, Atp13a2, Atp13a3, Atp13a4, Atp13a5, Atp1a1, Atp1a2, Atp1a3, Atp1b1, Atp1b2, Atp1b3, Atp23,
Atp2a2, Atp2a3, Atp2b1, Atp2b2, Atp2b4, Atp2c1, Atp2c2, Atp4a, Atp5f1a, Atp5f1b, Atp5f1c, Atp5f1d, Atp5f1e, Atp5if1, Atp5mc2, Atp5mc3, Atp5me, Atp5mf, Atp5mg, Atp5mj, Atp5mk, Atp5pb, Atp5pd, Atp5pf, Atp5po,
Atp6ap1, Atp6ap2, Atp6v0a1, Atp6v0a2, Atp6v0b, Atp6v0c, Atp6v0d1, Atp6v0e, Atp6v0e2, Atp6v1a, Atp6v1b2, Atp6v1c1, Atp6v1c2, Atp6v1d, Atp6v1e1, Atp6v1f, Atp6v1g1, Atp6v1g2, Atp6v1h, Atp7a, Atp7b, Atp8a1, Atp8a2, Atp8b1, Atp8b2,
Atp8b3, Atp8b4, Atp8b5, Atp9a, Atp9b, Atpaf1, Atpaf2, Atpsckmt, Atr, Atraid, Atrip, Atrn, Atrnl1, Atrx, Atxn1, Atxn10, Atxn1l, Atxn2, Atxn2l, Atxn3, Atxn7l1, Atxn7l2, Atxn7l3, Atxn7l3b, AU018091,
AU040320, AU041133, Auh, Aunip, Aup1, Aurka, Aurkaip1, Aurkb, Auts2, Aven, Avil, Avl9, Avpi1, AW146154, AW554918, Axdnd1, Axin1, Axin2, Axl, AY074887, Azgp1, Azi2, Azin1, B130006D01Rik, B230217C12Rik,
B230307C23Rik, B2m, B3galnt1, B3galnt2, B3galt1, B3galt4, B3galt5, B3galt6, B3galt9, B3gat3, B3glct, B3gnt2, B3gnt3, B3gnt5, B3gnt7, B3gnt8, B3gnt9, B430305J03Rik, B4galnt1, B4galnt3, B4galnt4, B4galt1, B4galt2, B4galt3, B4galt4,
B4galt5, B4galt6, B4galt7, B4gat1, B930094E09Rik, B9d1, B9d2, Baalc, Babam1, Babam2, Bacc1, Bace1, Bace2, Bach1, Bach2, Bad, Bag1, Bag2, Bag3, Bag4, Bag5, Bag6, Bahcc1, Bahd1, Baiap2,
Baiap2l1, Baiap2l2, Baiap3, Bak1, Bambi, Banf1, Bank1, Banp, Bap1, Bard1, Barhl1, Basp1, Batf, Batf2, Batf3, Bax, Baz1a, Baz1b, Baz2a, Baz2b, Bbc3, Bbip1, Bbof1, Bbs1, Bbs10,
Bbs12, Bbs4, Bbs5, Bbs7, Bbs9, BC016579, BC024978, BC025920, BC029722, BC034090, BC035044, BC049762, Bcam, Bcan, Bcap29, Bcap31, Bcar1, Bcar3, Bcas1, Bcas2, Bcas3, Bcat2, Bccip, Bcdin3d, Bche,
Bckdha, Bckdhb, Bckdk, Bcl10, Bcl11a, Bcl11b, Bcl2, Bcl2a1b, Bcl2a1c, Bcl2a1d, Bcl2l1, Bcl2l11, Bcl2l12, Bcl2l13, Bcl2l14, Bcl2l15, Bcl2l2, Bcl3, Bcl6, Bcl7a, Bcl7b, Bcl7c, Bcl9, Bcl9l, Bclaf1,
Bclaf3, Bcor, Bcorl1, Bcr, Bcs1l, Bdh1, Bdkrb2, Bdp1, Bean1, Becn1, Bend3, Bend4, Bend5, Bend6, Bend7, Best1, Bet1, Bet1l, Bfar, Bfsp1, Bfsp2, Bglap3, Bgn, Bhlha15, Bhlha9,
Bhlhb9, Bhlhe40, Bhlhe41, Bicd1, Bicd2, Bicdl1, Bicdl2, Bid, Bin1, Bin2, Bin3, Birc2, Birc3, Birc5, Birc6, Bivm, Blcap, Blm, Blmh, Blnk, Bloc1s1, Bloc1s2, Bloc1s3, Bloc1s4, Bloc1s5,
Bloc1s6, Bltp1, Bltp3b, Blvra, Blvrb, Blzf1, Bmal1, Bmf, Bmi1, Bmp1, Bmp2, Bmp2k, Bmp4, Bmp7, Bmp8a, Bmp8b, Bmper, Bmpr1a, Bmpr2, Bms1, Bmx, Bmyc, Bnc2, Bnip1, Bnip2,
Bnip3, Bnip3l, Boc, Bod1, Bod1l, Bok, Bola1, Bola2, Bola3, Boll, Bop1, Bora, Borcs5, Borcs6, Borcs7, Borcs8, Bpgm, Bphl, Bpifb4, Bpifb5, Bpnt1, Bpnt2, Bptf, Braf, Brap,
Brat1, Brca1, Brca2, Brcc3, Brd1, Brd10, Brd2, Brd3, Brd4, Brd7, Brd8, Brd9, Brdt, Brf1, Brf2, Bri3, Bri3bp, Brinp2, Brip1, Brix1, Brk1, Brme1, Brms1, Brms1l, Brox,
Brpf1, Brwd1, Brwd3, Bscl2, Bsdc1, Bsg, Bsn, Bspry, Bst1, Bst2, Btaf1, Btbd1, Btbd10, Btbd19, Btbd2, Btbd3, Btbd6, Btbd7, Btbd8, Btbd9, Btc, Btd, Btf3, Btf3l4, Btg1,
Btg2, Btg3, Btk, Btla, Btnl9, Btrc, Bub1, Bub1b, Bub3, Bud13, Bud23, Bud31, Bysl, Bzw1, Bzw2, C130050O18Rik, C1d, C1galt1, C1galt1c1, C1qbp, C1qc, C1ql1, C1ql4, C1qtnf1, C1qtnf12,
C1qtnf2, C1qtnf5, C1qtnf6, C1qtnf9, C1rl, C2cd2, C2cd2l, C2cd3, C2cd5, C3, C3ar1, C4bp, C5ar1, C5ar2, C730034F03Rik, C8g, Ca1, Ca11, Ca12, Ca13, Ca14, Ca2, Ca5a, Ca6, Ca7,
Ca8, Ca9, Caap1, Cab39, Cab39l, Cabin1, Cables1, Cables2, Cabp1, Cabyr, Cacfd1, Cachd1, Cacna1a, Cacna1b, Cacna1c, Cacna1d, Cacna1g, Cacna1h, Cacna1s, Cacna2d2, Cacna2d3, Cacnb1, Cacnb2, Cacnb3, Cacnb4,
Cacng2, Cacng3, Cacng4, Cacng8, Cactin, Cacul1, Cacybp, Cad, Cadm1, Cadm4, Cadps2, Cage1, Calb1, Calb2, Calcoco1, Calcrl, Cald1, Calhm2, Calhm5, Calm1, Calm2, Calm3, Calm5, Calml4, Calr,
Calr3, Calu, Caly, Camk1, Camk1d, Camk2a, Camk2b, Camk2d, Camk2g, Camk2n1, Camk2n2, Camkk2, Camkmt, Camkv, Caml, Camp, Camsap1, Camsap2, Camta1, Cand1, Cand2, Cant1, Canx, Cap1, Cap2,
Capn1, Capn10, Capn12, Capn13, Capn15, Capn2, Capn3, Capn5, Capn7, Capns1, Caprin1, Caprin2, Capsl, Capza1, Capza2, Capzb, Card10, Card11, Card14, Card19, Card6, Card9, Carf, Carhsp1, Carinh,
Carm1, Carmil1, Carnmt1, Cars1, Cars2, Casc3, Casd1, Cask, Caskin1, Caskin2, Casp12, Casp2, Casp3, Casp4, Casp6, Casp7, Casp8, Casp8ap2, Casp9, Casq1, Cass4, Cast, Castor1, Castor2, Cat,
Catip, Catsper2, Catsperd, Catspere2, Catsperg1, Cav1, Cav2, Cavin1, Cavin2, Cavin3, Cbarp, Cbfa2t2, Cbfa2t3, Cbfb, Cbl, Cblb, Cblc, Cbll1, Cbln1, Cbln3, Cbr1, Cbr2, Cbr3, Cbr4, Cbs,
Cbx1, Cbx2, Cbx4, Cbx5, Cbx6, Cbx7, Cbx8, Cby1, Cc2d1a, Cc2d1b, Cc2d2a, Ccar1, Ccar2, Ccbe1, Ccdc102a, Ccdc107, Ccdc112, Ccdc116, Ccdc117, Ccdc12, Ccdc120, Ccdc122, Ccdc124, Ccdc125, Ccdc126,
Ccdc127, Ccdc13, Ccdc134, Ccdc136, Ccdc137, Ccdc138, Ccdc14, Ccdc141, Ccdc146, Ccdc148, Ccdc149, Ccdc15, Ccdc150, Ccdc157, Ccdc158, Ccdc159, Ccdc162, Ccdc163, Ccdc167, Ccdc17, Ccdc170, Ccdc171, Ccdc174, Ccdc177, Ccdc18,
Ccdc180, Ccdc181, Ccdc184, Ccdc186, Ccdc187, Ccdc191, Ccdc192, Ccdc22, Ccdc24, Ccdc25, Ccdc28a, Ccdc28b, Ccdc30, Ccdc32, Ccdc33, Ccdc34, Ccdc38, Ccdc39, Ccdc40, Ccdc43, Ccdc47, Ccdc50, Ccdc51, Ccdc57, Ccdc59,
Ccdc6, Ccdc61, Ccdc62, Ccdc63, Ccdc66, Ccdc68, Ccdc69, Ccdc71, Ccdc71l, Ccdc73, Ccdc74a, Ccdc77, Ccdc78, Ccdc82, Ccdc83, Ccdc85b, Ccdc85c, Ccdc86, Ccdc87, Ccdc88a, Ccdc88b, Ccdc88c, Ccdc9, Ccdc90b, Ccdc91,
Ccdc92, Ccdc92b, Ccdc93, Ccdc97, Ccdc9b, Cchcr1, Ccin, Ccl1, Ccl12, Ccl2, Ccl20, Ccl25, Ccl27a, Ccl3, Ccl4, Ccl6, Ccl7, Ccl9, Ccm2, Ccm2l, Ccn1, Ccn2, Ccn3, Ccna2, Ccnb1,
Ccnb2, Ccnc, Ccnd1, Ccnd2, Ccnd3, Ccndbp1, Ccne1, Ccne2, Ccnf, Ccng1, Ccng2, Ccnh, Ccni, Ccnj, Ccnjl, Ccnk, Ccnl1, Ccnl2, Ccno, Ccnq, Ccnt1, Ccnt2, Ccny, Ccnyl1, Ccp110,
Ccpg1, Ccr1, Ccr1l1, Ccr2, Ccr3, Ccr5, Ccrl2, Ccs, Ccsap, Ccser1, Ccser2, Cct2, Cct3, Cct4, Cct5, Cct6b, Cct7, Cct8, Ccz1, Cd14, Cd151, Cd164, Cd177, Cd180, Cd1d1,
Cd200r1, Cd200r3, Cd200r4, Cd22, Cd244a, Cd24a, Cd274, Cd276, Cd28, Cd2ap, Cd2bp2, Cd300a, Cd300c, Cd300c2, Cd300lb, Cd300ld, Cd300ld3, Cd300lf, Cd302, Cd33, Cd34, Cd37, Cd38, Cd40, Cd44,
Cd46, Cd47, Cd48, Cd5, Cd52, Cd53, Cd59b, Cd63, Cd68, Cd69, Cd72, Cd81, Cd82, Cd83, Cd84, Cd86, Cd9, Cd93, Cd96, Cd99l2, Cda, Cdadc1, Cdan1, Cdc123, Cdc14a,
Cdc14b, Cdc16, Cdc20, Cdc20b, Cdc23, Cdc25a, Cdc25b, Cdc25c, Cdc26, Cdc27, Cdc34, Cdc37, Cdc37l1, Cdc40, Cdc42, Cdc42bpa, Cdc42bpb, Cdc42bpg, Cdc42ep1, Cdc42ep3, Cdc42ep4, Cdc42ep5, Cdc42se1, Cdc42se2, Cdc45,
Cdc50a, Cdc50b, Cdc5l, Cdc6, Cdc7, Cdc73, Cdca2, Cdca3, Cdca4, Cdca5, Cdca7, Cdca7l, Cdca8, Cdcp1, Cdcp2, Cdh1, Cdh17, Cdh2, Cdh22, Cdh23, Cdh24, Cdh5, Cdhr1, Cdhr4, Cdin1,
Cdip1, Cdipt, Cdiptos, Cdk1, Cdk10, Cdk11b, Cdk12, Cdk13, Cdk14, Cdk16, Cdk17, Cdk18, Cdk19, Cdk2, Cdk20, Cdk2ap1, Cdk2ap2, Cdk4, Cdk5, Cdk5r1, Cdk5rap1, Cdk5rap2, Cdk5rap3, Cdk6, Cdk7,
Cdk8, Cdk9, Cdkal1, Cdkl1, Cdkl2, Cdkl3, Cdkl4, Cdkl5, Cdkn1b, Cdkn2a, Cdkn2aip, Cdkn2b, Cdkn2c, Cdkn2d, Cdkn3, Cdnf, Cdo1, Cdon, Cdpf1, Cdr2, Cdr2l, Cds1, Cds2, Cdt1, Cdv3,
Cdx2, Cdyl, Cdyl2, Ceacam1, Ceacam19, Ceacam2, Cebpa, Cebpd, Cebpe, Cebpg, Cebpz, Cebpzos, Celf1, Celf2, Celf3, Celf5, Celf6, Celsr1, Celsr2, Celsr3, Cemip2, Cenatac, Cenpa, Cenpb, Cenpc1,
Cenpe, Cenpf, Cenph, Cenpi, Cenpk, Cenpl, Cenpm, Cenpn, Cenpo, Cenpp, Cenpq, Cenps, Cenpt, Cenpu, Cenpv, Cenpw, Cenpx, Cep104, Cep112, Cep120, Cep126, Cep128, Cep131, Cep135, Cep152,
Cep162, Cep164, Cep170, Cep170b, Cep19, Cep192, Cep20, Cep250, Cep290, Cep295, Cep350, Cep41, Cep44, Cep55, Cep57, Cep57l1, Cep63, Cep68, Cep70, Cep72, Cep76, Cep78, Cep83, Cep85, Cep89,
Cep95, Cep97, Cept1, Cercam, Cerk, Cerkl, Cers2, Cers3, Cers4, Cers5, Cers6, Cert1, Ces1d, Ces2e, Ces2g, Cetn2, Cetn3, Cetn4, Cfap100, Cfap119, Cfap126, Cfap157, Cfap184, Cfap20, Cfap206,
Cfap20dc, Cfap210, Cfap221, Cfap251, Cfap263, Cfap298, Cfap299, Cfap300, Cfap36, Cfap410, Cfap45, Cfap46, Cfap52, Cfap53, Cfap54, Cfap57, Cfap58, Cfap61, Cfap74, Cfap77, Cfap97, Cfap97d1, Cfb, Cfc1, Cfd,
Cfdp1, Cfh, Cfl1, Cfl2, Cflar, Cfp, Cftr, Cgas, Cggbp1, Cgn, Cgnl1, Cgref1, Cgrrf1, Ch25h, Chac1, Chac2, Chad, Chadl, Chaf1a, Chaf1b, Champ1, Chchd1, Chchd2, Chchd2l2, Chchd3,
Chchd4, Chchd5, Chchd6, Chchd7, Chd1, Chd1l, Chd2, Chd3, Chd4, Chd5, Chd6, Chd7, Chd8, Chd9, Chdh, Chek1, Chek2, Cherp, Chfr, Chic2, Chid1, Chil5, Chit1, Chka, Chkb,
Chl1, Chm, Chmp1a, Chmp1b2, Chmp2a, Chmp2b, Chmp3, Chmp4b, Chmp4c, Chmp5, Chmp6, Chmp7, Chn1, Chn2, Chordc1, Chp1, Chp2, Chpf, Chpf2, Chpt1, Chrac1, Chrd, Chrm1, Chrm3, Chrna7,
Chrnb1, Chrnb4, Chrnd, Chrng, Chst10, Chst11, Chst12, Chst13, Chst14, Chst15, Chst2, Chst7, Chst8, Chsy1, Chsy3, Chtf18, Chtf8, Chtop, Chuk, Churc1, Ciao1, Ciao2a, Ciao2b, Ciao3, Ciapin1,
Ciart, Cib1, Cib2, Cib4, Cibar1, Cic, Cidea, Cilk1, Cilp2, Cimap1b, Cimap2, Cimip3, Cinp, Cip2a, Cipc, Cirbp, Cirsr, Cisd1, Cisd2, Cisd3, Cish, Cit, Cited1, Cited2, Cited4,
Ciz1, Ckap2, Ckap2l, Ckap4, Ckap5, Cklf, Cks1b, Cks2, Clasp1, Clasrp, Clba1, Clca2, Clca3a1, Clca3a2, Clca3b, Clca4b, Clcc1, Clcf1, Clcn2, Clcn3, Clcn4, Clcn5, Clcn6, Clcn7, Cldn1,
Cldn10, Cldn12, Cldn15, Cldn2, Cldn23, Cldn3, Cldn4, Cldn7, Cldn8, Cldnd1, Clec12a, Clec14a, Clec16a, Clec18a, Clec1a, Clec2d, Clec2l, Clec4a1, Clec4a2, Clec4a3, Clec4b2, Clec4d, Clec4e, Clec4g, Clec4n,
Clec5a, Clec7a, Clhc1, Clic1, Clic4, Clic5, Clint1, Clip1, Clip2, Clk1, Clk2, Clk3, Clk4, Clmn, Cln3, Cln5, Cln6, Cln8, Clnk, Clns1a, Clock, Clp1, Clpb, Clpp, Clptm1,
Clptm1l, Clpx, Clta, Cltb, Cltc, Clu, Cluh, Clybl, Cma1, Cmah, Cmas, Cmbl, Cmc1, Cmc2, Cmc4, Cmip, Cmklr1, Cmklr2, Cmpk1, Cmpk2, Cmss1, Cmtm1, Cmtm3, Cmtm4, Cmtm6,
Cmtm7, Cmtm8, Cmtr1, Cmtr2, Cmya5, Cnbd2, Cnbp, Cndp2, Cnep1r1, Cnih1, Cnih2, Cnih3, Cnih4, Cnksr1, Cnksr2, Cnksr3, Cnn2, Cnn3, Cnnm2, Cnnm3, Cnnm4, Cnot1, Cnot10, Cnot11, Cnot12,
Cnot2, Cnot3, Cnot4, Cnot6, Cnot6l, Cnot7, Cnot8, Cnot9, Cnp, Cnppd1, Cnpy1, Cnpy3, Cnpy4, Cnr2, Cnrip1, Cnst, Cntd1, Cntfr, Cntln, Cntn4, Cntnap1, Cntnap4, Cntnap5a, Cntnap5b, Cntrl,
Cntrob, Coa3, Coa4, Coa5, Coa6, Coa7, Coa8, Coasy, Cobl, Cobll1, Cog1, Cog2, Cog3, Cog4, Cog5, Cog6, Cog7, Cog8, Coil, Col11a2, Col15a1, Col16a1, Col18a1, Col1a1, Col23a1,
Col27a1, Col28a1, Col4a2, Col4a5, Col7a1, Col8a2, Colec11, Colec12, Colgalt1, Colgalt2, Colq, Commd1, Commd10, Commd1b, Commd2, Commd3, Commd4, Commd5, Commd6, Commd7, Commd8, Commd9, Comt, Comtd1, Cop1,
Copa, Copb1, Copb2, Cope, Copg1, Copg2, Coprs, Cops2, Cops3, Cops4, Cops5, Cops6, Cops7a, Cops7b, Cops8, Cops9, Copz1, Copz2, Coq10b, Coq2, Coq3, Coq4, Coq5, Coq6, Coq7,
Coq8a, Coq8b, Coq9, Coro1a, Coro1b, Coro1c, Coro2a, Coro2b, Coro6, Coro7, Cotl1, Cox10, Cox11, Cox14, Cox15, Cox16, Cox17, Cox18, Cox19, Cox20, Cox4i1, Cox4i2, Cox5a, Cox5b, Cox5b-ps,
Cox6a1, Cox6b1, Cox6c, Cox7a1, Cox7a2, Cox7a2l, Cox7b, Cox7c, Cox8a, Coxfa4, Coxfa4l3, Cp, Cpa2, Cpa3, Cpap, Cpb1, Cpd, Cpe, Cpeb1, Cpeb2, Cpeb3, Cpeb4, Cped1, Cplane1, Cplane2,
Cplx3, Cpm, Cpne1, Cpne2, Cpne3, Cpne4, Cpne5, Cpne7, Cpne8, Cpox, Cpped1, Cpsf1, Cpsf2, Cpsf3, Cpsf4, Cpsf4l, Cpsf6, Cpsf7, Cpt1a, Cpt2, Cptp, Cr1l, Cracd, Cracdl, Cracr2a,
Cracr2b, Cradd, Cramp1, Crat, Crb1, Crb3, Crbn, Crcp, Crct1, Creb1, Creb3, Creb3l3, Creb5, Crebl2, Crebrf, Crebzf, Creg1, Creld1, Creld2, Crem, Crim1, Crip2, Cript, Crisp1, Crk,
Crkl, Crlf2, Crlf3, Crls1, Crnkl1, Crocc, Crot, Crppa, Crtac1, Crtap, Crtc1, Crtc2, Crtc3, Cry1, Cry2, Cryba4, Crybb1, Crybb3, Crybg1, Crybg2, Cryl1, Cryz, Cryzl1, Cryzl2, Cs,
Csdc2, Csde1, Cse1l, Csf1, Csf1r, Csf2, Csf2ra, Csf2rb, Csf2rb2, Csf3r, Csgalnact1, Csgalnact2, Csk, Csn3, Csnk1a1, Csnk1d, Csnk1e, Csnk1g1, Csnk1g2, Csnk1g3, Csnk2a1, Csnk2a2, Csnk2b, Cspg4b, Cspp1,
Csrnp1, Csrnp2, Csrnp3, Csrp1, Csrp2, Cst11, Cst3, Cst7, Csta1, Csta3, Cstad, Cstb, Cstdc4, Cstdc5, Cstdc6, Cstf1, Cstf2, Cstf2t, Cstf3, Ctbp1, Ctbp2, Ctbs, Ctc1, Ctcf, Ctdnep1,
Ctdp1, Ctdsp1, Ctdsp2, Ctdspl, Ctdspl2, Ctf1, Cth, Ctif, Ctla2a, Ctla2b, Ctnna1, Ctnna2, Ctnna3, Ctnnal1, Ctnnb1, Ctnnbl1, Ctnnd1, Ctps1, Ctps2, Ctr9, Ctsa, Ctsb, Ctsc, Ctsd, Ctse,
Ctsg, Ctsh, Ctsl, Ctsm, Ctso, Ctsz, Cttn, Cttnbp2, Cttnbp2nl, Ctu1, Ctu2, Ctxn1, Ctxn2, Ctxnd1, Cuedc1, Cuedc2, Cul1, Cul2, Cul3, Cul4a, Cul4b, Cul5, Cul7, Cul9, Cuta,
Cutal, Cutc, Cux1, Cux2, Cwc15, Cwc22, Cwc25, Cwc27, Cwf19l1, Cwf19l2, Cx3cl1, Cx3cr1, Cxadr, Cxcl1, Cxcl10, Cxcl12, Cxcl13, Cxcl14, Cxcl16, Cxcl17, Cxcl2, Cxcl5, Cxcr2, Cxxc1, Cxxc4,
Cxxc5, Cyb561, Cyb561a3, Cyb561d1, Cyb561d2, Cyb5a, Cyb5b, Cyb5d1, Cyb5d2, Cyb5r1, Cyb5r2, Cyb5r3, Cyb5r4, Cyba, Cybc1, Cyc1, Cycs, Cyfip1, Cyfip2, Cyhr1, Cyld, Cyp11a1, Cyp17a1, Cyp1a1, Cyp1a2,
Cyp1b1, Cyp20a1, Cyp24a1, Cyp2b10, Cyp2b19, Cyp2c70, Cyp2f2, Cyp2j6, Cyp2j9, Cyp2r1, Cyp2s1, Cyp2t4, Cyp2u1, Cyp39a1, Cyp3a57, Cyp46a1, Cyp4f13, Cyp4f14, Cyp4f16, Cyp4f40, Cyp4v3, Cyp51, Cyp7b1, Cyren, Cyria,
Cyrib, Cys1, Cysltr1, Cystm1, Cyth1, Cyth2, Cyth3, Cyth4, Cytip, Cyyr1, Czib, D030025P21Rik, D130052B06Rik, D16Ertd472e, D17H6S53E, D2hgdh, D330020A13Rik, D3Ertd751e, D430041D05Rik, D5Ertd579e, D630036H23Rik, D630045J12Rik, D830039M14Rik, D8Ertd738e, D930020B18Rik,
D930048N14Rik, Daam1, Dab2, Dab2ip, Dach2, Dact1, Dact3, Dad1, Dag1, Dagla, Daglb, Dalrd3, Dap, Dap3, Dapk1, Dapk2, Dapk3, Dapl1, Dapp1, Dars1, Dars2, Daxx, Dazap1, Dazap2, Dbf4,
Dbi, Dbil5, Dbn1, Dbndd1, Dbndd2, Dbnl, Dbp, Dbr1, Dbt, Dcaf1, Dcaf10, Dcaf11, Dcaf12, Dcaf13, Dcaf15, Dcaf17, Dcaf4, Dcaf5, Dcaf6, Dcaf7, Dcaf8, Dcakd, Dcbld1, Dcbld2, Dcdc2c,
Dchs1, Dck, Dclk1, Dclk2, Dclre1a, Dclre1b, Dclre1c, Dcn, Dcp1a, Dcp1b, Dcp2, Dcph1, Dcps, Dcst1, Dctd, Dctn1, Dctn2, Dctn3, Dctn4, Dctn5, Dctn6, Dctpp1, Dcun1d1, Dcun1d2, Dcun1d3,
Dcun1d4, Dcun1d5, Dcxr, Dda1, Ddb1, Ddb2, Ddc, Ddhd1, Ddhd2, Ddi2, Ddias, Ddit3, Ddit4, Ddn, Ddost, Ddrgk1, Ddt, Ddx1, Ddx10, Ddx11, Ddx17, Ddx18, Ddx19a, Ddx19b, Ddx20,
Ddx21, Ddx23, Ddx24, Ddx25, Ddx27, Ddx31, Ddx39a, Ddx39b, Ddx3x, Ddx41, Ddx42, Ddx43, Ddx46, Ddx47, Ddx49, Ddx50, Ddx51, Ddx52, Ddx54, Ddx55, Ddx56, Ddx59, Ddx6, Deaf1, Decr1,
Decr2, Dedd, Dedd2, Def6, Def8, Defb1, Defb30, Defb50, Degs1, Dek, Dele1, Dennd10, Dennd11, Dennd1a, Dennd1b, Dennd1c, Dennd2b, Dennd2c, Dennd2d, Dennd3, Dennd4a, Dennd4b, Dennd4c, Dennd5a, Dennd6a,
Dennd6b, Denr, Depdc1a, Depdc1b, Depdc5, Depdc7, Depp1, Deptor, Dera, Derl1, Derl2, Derl3, Derpc, Des, Desi1, Desi2, Det1, Deup1, Dexi, Dffa, Dffb, Dgat1, Dgat2, Dgcr2, Dgcr6,
Dgkd, Dgke, Dgkg, Dgkh, Dgki, Dgkq, Dgkz, Dglucy, Dguok, Dhcr24, Dhcr7, Dhdds, Dhdh, Dhfr, Dhodh, Dhps, Dhrs1, Dhrs11, Dhrs13, Dhrs3, Dhrs4, Dhrs7, Dhrs7b, Dhrs9, Dhtkd1,
Dhx15, Dhx16, Dhx29, Dhx30, Dhx32, Dhx33, Dhx34, Dhx35, Dhx36, Dhx37, Dhx38, Dhx40, Dhx57, Dhx58, Dhx8, Dhx9, Diablo, Diaph1, Diaph3, Dicer1, Dido1, Dimt1, Dio2, Dip2a, Dip2b,
Dip2c, Dipk1a, Dipk1b, Dipk1c, Dipk2a, Dipk2b, Diras2, Dis3, Dis3l, Dis3l2, Disc1, Disp1, Disp2, Disp3, Dixdc1, Dkc1, Dkk2, Dlat, Dlc1, Dld, Dlec1, Dlg1, Dlg2, Dlg3, Dlg4,
Dlg5, Dlgap2, Dlgap3, Dlgap4, Dlgap5, Dll1, Dll3, Dlst, Dlx1, Dlx4, Dlx5, Dlx6, Dmac1, Dmac2, Dmac2l, Dmap1, Dmbt1, Dmd, Dmkn, Dmpk, Dmrt1, Dmrt2, Dmrt3, Dmrta2, Dmrtb1,
Dmtf1, Dmwd, Dmxl1, Dmxl2, Dna2, Dnaaf1, Dnaaf10, Dnaaf11, Dnaaf19, Dnaaf3, Dnaaf4, Dnaaf5, Dnah1, Dnah10, Dnah11, Dnah17, Dnah7a, Dnah7b, Dnai1, Dnai2, Dnai3, Dnai4, Dnai7, Dnaja1, Dnaja2,
Dnaja3, Dnaja4, Dnajb1, Dnajb11, Dnajb12, Dnajb14, Dnajb2, Dnajb4, Dnajb5, Dnajb6, Dnajb9, Dnajc1, Dnajc10, Dnajc11, Dnajc12, Dnajc13, Dnajc14, Dnajc15, Dnajc16, Dnajc17, Dnajc18, Dnajc19, Dnajc2, Dnajc21, Dnajc22,
Dnajc24, Dnajc25, Dnajc27, Dnajc3, Dnajc30, Dnajc4, Dnajc5, Dnajc5b, Dnajc5g, Dnajc6, Dnajc7, Dnajc8, Dnajc9, Dnal1, Dnal4, Dnali1, Dnase1l1, Dnase1l2, Dnase1l3, Dnase2a, Dnase2b, Dner, Dnhd1, Dnlz, Dnm1,
Dnm1l, Dnm2, Dnm3, Dnmt1, Dnmt3a, Dnmt3b, Dnmt3l, Dnpep, Dnph1, Dnttip1, Dnttip2, Doc2a, Doc2b, Dock1, Dock10, Dock11, Dock2, Dock3, Dock4, Dock5, Dock6, Dock7, Dock8, Dock9, Dohh,
Dok1, Dok2, Dok3, Dok4, Dok6, Dok7, Dolk, Dolpp1, Donson, Dop1a, Dop1b, Dot1l, Dpagt1, Dpcd, Dpep2, Dpf1, Dpf2, Dpf3, Dph1, Dph2, Dph3, Dph5, Dph6, Dph7, Dpm1,
Dpm2, Dpm3, Dpp3, Dpp7, Dpp8, Dpp9, Dppa3, Dpy19l1, Dpy19l3, Dpy19l4, Dpy30, Dpysl2, Dpysl3, Dpysl5, Dr1, Dram1, Dram2, Drap1, Drc10, Drc2, Drc3, Drc8, Drd1, Drg1, Drg2,
Drosha, Dsc1, Dsc2, Dscc1, Dsel, Dsn1, Dsp, Dst, Dstn, Dstyk, Dtd1, Dtd2, Dtl, Dtna, Dtnb, Dtwd1, Dtwd2, Dtx1, Dtx2, Dtx3, Dtx3l, Dtx4, Dtymk, Duox2, Duoxa1,
Dus1l, Dus2, Dus3l, Dus4l, Dusp1, Dusp10, Dusp11, Dusp12, Dusp13, Dusp14, Dusp15, Dusp16, Dusp18, Dusp19, Dusp2, Dusp22, Dusp23, Dusp28, Dusp3, Dusp4, Dusp5, Dusp6, Dusp7, Dusp8, Dut,
Dux, Dvl1, Dvl2, Dvl3, Dxo, Dym, Dync1h1, Dync1i1, Dync1i2, Dync1li1, Dync1li2, Dync2h1, Dync2i1, Dync2li1, Dynll1, Dynll2, Dynlrb1, Dynlrb2, Dynlt1, Dynlt2b, Dynlt4, Dyrk1b, Dyrk2, Dyrk3, Dyrk4,
Dysf, Dzank1, Dzip1l, Dzip3, E030030I06Rik, E130114P18Rik, E130116L18Rik, E2f1, E2f2, E2f3, E2f4, E2f5, E2f6, E2f7, E2f8, E4f1, Eaf1, Eaf2, Eapp, Ears2, Ebag9, Ebf1, Ebf2, Ebf3, Ebf4,
Ebi3, Ebna1bp2, Ebp, Ebpl, Ecd, Ece1, Ece2, Ecel1, Ech1, Echdc1, Echdc2, Echdc3, Echs1, Eci1, Eci2, Eci3, Ecm1, Ecm2, Ecpas, Ecscr, Ecsit, Ect2, Ect2l, Edar, Edc3
